Organism: Drosophila melanogaster
Source: Alliance of Genome Resources disease annotations
Evidence codes: IEA electronic annotation

Associated genes (2):
- ValRS-m (Valyl-tRNA synthetase, mitochondrial): implicated via orthology, IEA based on VARS2 (Hsa), VAS1 (Sce)
- ValRS (Valyl-tRNA synthetase): implicated via orthology, IEA based on VARS2 (Hsa), VAS1 (Sce)

Disease: combined oxidative phosphorylation deficiency 20
A combined oxidative phosphorylation deficiency that has material basis in homozygous or compound heterozygous mutation in the VARS2 gene on chromosome 6p21.33.
Identifier: DOID:0111478
Synonyms: COMBINED OXIDATIVE PHOSPHORYLATION DEFECT TYPE 20; COXPD20; VARS2-RELATED CONDITION; VARS2-RELATED DISORDERS
Parent terms: is a autosomal recessive disease; is a combined oxidative phosphorylation deficiency
